GO term: positive regulation of actin nucleation
Species: Macaca mulatta
Database: Gene Ontology annotations
Description: Any process that activates or increases the frequency, rate or extent of actin nucleation, the initial step in the formation of an actin filament in which actin monomers combine to form a new filament.
Identifier: GO:0051127
Synonyms: up regulation of actin nucleation; up-regulation of actin nucleation; upregulation of actin nucleation
Parent terms: is a regulation of actin nucleation; is a positive regulation of cytoskeleton organization; is a positive regulation of supramolecular fiber organization
Regulates: positively regulates actin nucleation
Child terms with annotated genes: positive regulation of Arp2/3 complex-mediated actin nucleation (7)
Aspect: biological process
Evidence codes: IEA electronic annotation

Genes annotated directly (3):
- GSN (gelsolin): involved in, IEA
- SCIN (scinderin): involved in, IEA
- WHAMM (WASP homolog associated with actin, golgi membranes and microtubules): involved in, IEA

Further genes annotated to more specific terms (7):
BRK1 CYFIP1 FCHSD2 NCKAP1 WASF1 WASF2 WASF3
